Set: GOBP_POSITIVE_REGULATION_OF_VASCULAR_ASSOCIATED_SMOOTH_MUSCLE_CELL_PROLIFERATION
Species: Mus musculus
Database: MSigDB 2026.2.Mm, GO biological process
Description: positive regulation of vascular associated smooth muscle cell proliferation
Exact source: GO:1904707

Members (47):
Tnf, Rgcc, Pak1, Foxj2, Htr1b, Gnai2, Fgf9, Edn1, Gnai3, Nqo2, Nox1, Poldip2, Mfn2, Tert, Mdm2, P2ry6, Fgfr2, Ppargc1a, Igf1, Fgf2, Adamts1, Agt, Ager, Igfbp5, Pdgfb,
Hpgd, Dnmt1, Ern1, Kcnn4, Mef2d, Grk2, Map3k7, Ddr2, Gja1, Ldlrap1, Frs2, Jun, Jak2, Ddx39b, Nr4a3, Src, Bmpr1a, Mmp2, Xbp1, Mmp9, Map3k5, Camk2d
